Gene list: positive regulation of protein polymerization (GO:0032273)
Species: Drosophila melanogaster
Database: FlyEnrichr library GO Biological Process 2018
Set type: genes annotated to a Gene Ontology biological process

Genes (21):
- chb (chromosome bows)
- chinmo (Chronologically inappropriate morphogenesis)
- DAAM (Dishevelled Associated Activator of Morphogenesis)
- dco (discs overgrown)
- dia (diaphanous)
- IRSp53 (Insulin receptor substrate 53 kDa)
- Jupiter (jupiter)
- Lam (Lamin)
- Mtl (Mig-2-like)
- nod (no distributive disjunction)
- Nup98-96 (Nucleoporin 98-96kD)
- Rack1 (Receptor of activated protein kinase C 1)
- RhoBTB (Rho-related BTB domain containing)
- RhoU (RhoU)
- ringer (ringmaker)
- sals (sarcomere length short)
- shi (shibire)
- Ssrp (Structure specific recognition protein)
- svr (silver)
- Vrp1 (Verprolin 1)
- Whamy (WHAMM and JMY related)
